array
Homo sapiens, Harmonizome dataset GeneRIF Biological Term Annotations

An instrument which consists of nucleic acid or protein molecules bound to a substrate (Experimental Factor Ontology, EFO_0002698)

Set type: biological term
Association: gene-biological term associations from literature-supported statements describing functions of genes
Measurement: association by literature curation

Genes (171):
APP, IRF4, CASP8, MLH1, PITX2, GTF2IRD1, KDM1A, KCNN3, IRAK1, NUP98, VPS13B, MYB, NOTCH3, GRIN2A, UBE2N, WNT5A, SOX2, TRIM5, PRDM16, TGM2, OPN1LW, NAV3, GJA1, SERPINE2, KEAP1,
FBXO31, TP53, ADCY3, FGFR3, FOXC1, EPC1, TNC, MECOM, NOD1, MAP4, CREB1, TNFSF13B, PLG, VHL, BIRC7, ADAM17, GCM2, S100B, SP7, FHIT, KNL1, DEFB105A, KRAS, TBX1, DLG1,
CDC20, EPAS1, CENPB, AFP, CD47, PRC1, PARP1, TSPY1, SDHD, SERPINF2, APOA1, PTPRC, PAK1, PAX6, RUNX2, RHO, OTX2, KDR, OPN1MW, CNTN4, MYO1C, ABCA1, TNF, IGFBP1, CDKN2A,
SIRPA, MYD88, MAPRE2, FEN1, FLI1, CCND1, MUC1, ZNF154, FMR1, SLC25A5, POLG, OAZ1, LMNB1, TOP2A, P2RY12, SMC1A, SDHAF1, U2AF2, KIAA0319, IL6, NOD2, PSMD7, BRCA2, CFTR, UBE2D3,
TP73, NIPBL, REST, DMPK, CCL2, CEACAM1, GCG, KLF6, APC, LMNA, SDHA, FGFRL1, RNASET2, NFKB1, MMP9, SDHC, VEGFA, MDK, HNRNPH1, AZGP1, BMP7, AFF2, BRCA1, AQP4, LRRC4,
MYO1B, CENPA, ETV6, SDHB, SDHAF2, SPARC, EBI3, PRPF4, VWF, P2RX1, AR, BMP2, EYS, PRKCA, STAB1, TMLHE, WWOX, FRG1, RUNX1, POLR1H, MYO1A, EPHA3, PIP4P1, CTCF, HMOX1,
MTOR, PRDM9, WNT9A, BCL2L1, FADD, TRPA1, TERF2, IL18, REV1, CD200, HIF1A, ANOS1, TAS1R3, AFF3, ABL1, ABCA4, SOX11, ABCD1, RAC1, SLC16A1, DNMT1
